Organism: Homo sapiens
Source: DisGeNET, all sources
Class: Finding

Score 0.1 to 0.3 (14):
ADD1, AGT, AGTR1, CYP3A5, ECE1, FLT1, GNB3, KCNMB1, NOS2, NOS3, PKD2, PTGIS, CORIN, STOX1

Disease: Elevated diastolic blood pressure
UMLS: C1840375
